Cell type: Glial cell, Colon
Species: Homo sapiens
Database: CellMarker 2.0
Cell Ontology: CL:0000125
Papers: Intra- and Inter-cellular Rewiring of the Human Colon during Ulcerative Colitis. Cell 2019 (PMID 31348891)
Tissue: Colon
Condition: normal

Marker genes (22):
- RGS5 (regulator of G protein signaling 5): experiment (PMID 31348891)
- CLEC9A (C-type lectin domain containing 9A): experiment (PMID 31348891)
- XCR1 (X-C motif chemokine receptor 1): experiment (PMID 31348891)
- ACKR1 (atypical chemokine receptor 1 (Duffy blood group)): reported as DARC; experiment (PMID 31348891)
- WNT5B (Wnt family member 5B): experiment (PMID 31348891)
- CCL11 (C-C motif chemokine ligand 11): experiment (PMID 31348891)
- BMP4 (bone morphogenetic protein 4): experiment (PMID 31348891)
- RSPO3 (R-spondin 3): experiment (PMID 31348891)
- CD36 (CD36 molecule (CD36 blood group)): experiment (PMID 31348891)
- VWA1 (von Willebrand factor A domain containing 1): experiment (PMID 31348891)
- TAGLN (transgelin): experiment (PMID 31348891)
- S100B (S100 calcium binding protein B): experiment (PMID 31348891)
- CD68 (CD68 molecule): experiment (PMID 31348891)
- CHI3L1 (chitinase 3 like 1): experiment (PMID 31348891)
- MADCAM1 (mucosal vascular addressin cell adhesion molecule 1): experiment (PMID 31348891)
- CDH5 (cadherin 5): experiment (PMID 31348891)
- SOX17 (SRY-box transcription factor 17): experiment (PMID 31348891)
- SOX10 (SRY-box transcription factor 10): experiment (PMID 31348891)
- WNT2B (Wnt family member 2B): experiment (PMID 31348891)
- RBP7 (retinol binding protein 7): experiment (PMID 31348891)
- PLVAP (plasmalemma vesicle associated protein): experiment (PMID 31348891)
- ACTA2 (actin alpha 2, smooth muscle): experiment (PMID 31348891)
